Organism: Staphylococcus aureus USA300
Source: iModulonDB, dataset staph_precise165
Method: independent component analysis of an RNA expression compendium
Expression variance explained: 0.84%

Member genes:
- USA300HOU_RS01930: hypothetical protein
- dicA (USA300HOU_RS04445): transcriptional regulator [Transcription]
- USA300HOU_RS04450: hypothetical protein
- USA300HOU_RS15185: pathogenicity island protein
- USA300HOU_RS04455: hypothetical protein
- USA300HOU_RS04460: hypothetical protein
- USA300HOU_RS04465: hypothetical protein
- USA300HOU_RS04470: primase [Function unknown]
- USA300HOU_RS04475: hypothetical protein
- USA300HOU_RS04480: hypothetical protein
- USA300HOU_RS04485: phage capsid protein [Function unknown]
- USA300HOU_RS04490: hypothetical protein [Cell wall/membrane/envelope biogenesis]
- USA300HOU_RS06820: hypothetical protein
- umuC (USA300HOU_RS06945): DNA repair protein MucB [Replication, recombination and repair]
- USA300HOU_RS10445: hypothetical protein [Function unknown]
- USA300HOU_RS10510: hypothetical protein

iModulon: Genomic Island 3 iModulon
Regulator: Genomic Island 3
Function: Prophages
Category: regulatory
Overlap with the known regulon: precision 62%, recall 48%
